Organism: Drosophila melanogaster
Source: Gene Ontology annotations
Aspect: biological process
Evidence codes: NAS non-traceable author statement

Genes annotated directly (2):
- cdm (cadmus): involved in, NAS PMID:17287812
- Ran (Ran): involved in, NAS PMID:17287812

Complexes and other annotated entities (1):
- cdm-RanGTP complex: involved in, NAS PMID:17287812

Further genes annotated to more specific terms (11):
- CG10887 (uncharacterized protein)
- CG12674 (uncharacterized protein)
- CG14930 (uncharacterized protein)
- HemK2 (HemK methyltransferase 2)
- JMJD4 (Jumonji domain containing 4)
- Mitf (mitf)
- mlt (mulet)
- Rab21 (Rab21)
- Sbf (SET domain binding factor)
- spas (spastin)
- tty (tweety)

GO term: positive regulation of protein-containing complex disassembly
Any process that activates or increases the frequency, rate or extent of protein complex disassembly, the disaggregation of a protein complex into its constituent components.
Identifier: GO:0043243
Synonyms: up regulation of protein complex disassembly; up-regulation of protein complex disassembly; upregulation of protein complex disassembly
Parent terms: is a regulation of protein-containing complex disassembly; is a positive regulation of cellular component organization
Regulates: positively regulates protein-containing complex disassembly
Child terms with annotated genes: positive regulation of translational termination (2); positive regulation of termination of DNA-templated transcription (3); positive regulation of autophagosome maturation (4); positive regulation of protein depolymerization (2)
